Organism: Homo sapiens
Source: Enrichr library COVID-19 Related Gene Sets 2021
Set type: gene sets from coronavirus studies: infection signatures, host interactors and screen hits
Resource: https://maayanlab.cloud/covid19/

Genes (463):
HLA-B S100A4 WASF2 MYO1D LRP1 APOLD1 SOX13 TFF2 QPRT CCDC28A AMIGO2 ZNF155 FAIM2 RIOK3 GSAP PDGFB IRF2 ENO2 AHDC1 ALDOA DDIT3 P4HA2 HLA-E TMEM59 PFKFB3
KCNQ1 PRKX TAPBP ERO1A KLF7 GBE1 ZFP36L1 PDK2 CEACAM5 SIPA1 USP49 NPEPPS SYT7 G0S2 FGFR4 PDK3 HSPB1 NR1D1 INPP5D JUNB ALDOC PRSS22 HES6 EPCAM MID2
ZNF213 ZNF615 IRF6 MXD1 FBXO2 SERPINA1 EFNA1 SST CYP2S1 PDK1 RGMB PRR15 FBXL16 RSPH1 RUFY2 TMEM176A LMTK3 CCNI ARRDC4 ERBB3 SLC35A3 TMEM94 CALCOCO1 PDZK1IP1 PLEKHA1
LNX1 TM4SF1 CEACAM1 ARRDC3 SYNPR SLC16A4 ACSF3 HLA-A CDH1 POLL BMP2 SH3BP1 RNF43 NFIL3 ADD3 SENP7 ENTPD2 TMEM176B C1QL1 EPHB4 TPPP3 FAM3B GSDMA CCSER2 IGBP1
DBNDD1 SOX7 HERC3 SCNN1A SBF2 LETMD1 NFATC4 REL POU2AF3 TMEM171 ATP9A TRIB3 ANKRD37 KIAA2013 FXYD3 CNNM1 LRP4 SLCO4A1 WDR48 SLC40A1 PHLDA1 MAFF HAS3 KDM5B SLC25A36
CLIC3 YPEL3 ACSL5 CDX2 CD63 NFAT5 UCP2 TFF3 HECA TMEM45B CALB2 FAM161B ECM1 SIAH1 DNHD1 SLC6A6 KLF4 HDAC11 NR1D2 NFIX SNAPC3 PTK6 XYLT1 TMEM92 ATXN1
KCNN4 IGFBP2 UNC93A CHAD INSIG1 DSG2 CHMP4C MPZL3 RBCK1 OXR1 FCGRT RAB3B ELF3 SCD DEDD2 IFNLR1 CCNG2 MYH9 MSMO1 TSC22D1 PIM1 ABCA2 RTN2 RASA1 MRPS6
RAP1GAP2 PLOD2 CYP3A5 PNCK GAL3ST1 HSPA1L RAB11FIP4 CLDN4 ZMIZ1 FAM114A1 TGOLN2 SEMA4B AIG1 PDE4C CRAT ITGB4 RNF186 NBR1 HOXA5 LYZ PHKA2 FOXN3 GABRB2 LGALS1 EIF4A2
RRAS LITAF AOAH PSAP ZMYND8 TMEM91 CA9 CXXC5 ESPN GOLGA2 DCAF5 MPP3 TKT GRN PMM1 CD164 CLSTN3 GNRH1 GPA33 TMEM123 DNAL1 FOXA2 SOX4 SAT1 ANKRD9
KDM7A RASA4 TRAPPC6A TMC4 KLF10 CYP1A1 CDA TSPAN5 ZBTB7B YPEL5 HILPDA APP IDS SLC6A8 TNFSF9 DACT2 PGK1 TNFRSF11A TMBIM1 ZC3H6 DGAT2 WDR45B CCDC186 P2RX4 RNF128
IFITM10 MKNK2 SPIN4 GPX4 SRGAP2B EIF1 PROX1 PIM3 BBX ADM TP53INP1 TINAGL1 S100A14 SNTB1 LEMD1 OSBPL7 MT1X ING1 TMEM141 TTF1 PTPRN2 SC5D PCMTD1 HMBOX1 PRAP1
IER3 PALM3 ALOX15B FXYD5 CXCR4 DDX3Y ZMYM2 FZD5 CAPN12 KLK1 PAM SLC67A1 ZKSCAN1 KDM3A TCF7L2 COL17A1 RBPJ ARHGEF40 PTPRR GBP2 GID8 TSC22D3 PAG1 COL6A1 BTG1
SMARCA1 TNFRSF1B REN VLDLR MXI1 ZNF395 ASAP1 LDHA SH3BP2 PPP2R2A GABARAP ETS2 IGFBP4 CMIP PCK1 PLIN1 DBP GUCD1 PLIN2 HIVEP3 LURAP1L HPCAL1 SREBF2 DENND4C PHF1
PNKD TMEM38A UGCG VEGFA MPZL2 SLC16A3 GFPT1 GDF15 CLMN SERTAD2 ITGA6 ADIPOR2 SMURF1 TMCC1 PALD1 LAMB3 TOB1 ZNF217 DSP AP3S1 FNBP1 ADAM8 DDIT4 KDM5C SLC11A2
KHNYN SPAG4 HLA-G PAQR5 RNASE4 PELI2 REEP6 ARAP1 SPINT1 USP53 CD68 SAV1 TSNARE1 NPC2 CCDC146 CCNY CDK18 PPARG MUC17 ZNF703 TOX3 CEACAM7 PRSS8 PCED1B PTPN22
GPR153 TXNIP TLE2 BNIP3L APOBEC1 MTHFR PFKP SERINC2 HHLA2 EGLN3 LIFR DNM2 MEX3A IFRD1 CMAS SLC5A3 ACSS2 SPINT2 DENND1C SMIM3 IL10RB DOCK6 LCN2 SLC38A2 ANGPTL4
CA11 BNIP3 ZFAND1 HSPA12A GDE1 STC2 ASCL2 SMOC2 SQLE GLCE LYST TET2 IGFBP3 UBE2B EDN2 NDRG1 CEMIP TRIM29 FAM13A CLK1 FRY RPS9 CDKN1C OLFM2 KCMF1
ULK1 TNFRSF10D SERPINB9 B2M ANO9 ZNF292 ABCA1 FHL2 PPARA HK2 TMTC2 GADD45A TRIM31 PNRC1 BHLHE40 KLHL24 GSN MLXIPL PLXNA3 SLC27A1 P4HA1 SMPDL3A BCL6 ANKZF1 FCGBP
INSIG2 TNFRSF12A NYNRIN PHF13 INSR GPR146 CCL20 QSOX1 PRKAB2 SLC2A1 SLC29A2 PTPRF DUOXA2

Gene list: 500 genes down-regulated by SARS-CoV-1 in human intestinal organoids from GSE149312 60h
Study: GSE149312
